GO term: thiamine pyrophosphate transmembrane transporter activity
Species: Homo sapiens
Database: Gene Ontology annotations
Description: Enables the transfer of thiamine pyrophosphate a substance from one side of a membrane to the other.
Identifier: GO:0090422
Synonyms: thiamine diphosphate transporter activity
Parent terms: is a thiamine transmembrane transporter activity; is a organophosphate ester transmembrane transporter activity; is a quaternary ammonium group transmembrane transporter activity
Aspect: molecular function
Evidence codes: IBA biological aspect of ancestor; IDA direct assay; IEA electronic annotation; IMP mutant phenotype; TAS traceable author statement

Genes annotated directly (2):
- SLC25A19 (solute carrier family 25 member 19): enables, IDA PMID:17035501; TAS; IBA; IEA
- SLC44A4 (solute carrier family 44 member 4): enables, IMP PMID:24379411; IBA; IEA
